Gene list: regulation of cardiac muscle hypertrophy
Species: Homo sapiens
Database: Harmonizome dataset GO Biological Process Annotations 2025
Description: Any process that modulates the rate, frequency or extent of the enlargement or overgrowth of all or part of the heart due to an increase in size (not length) of individual cardiac muscle fibers, without cell division. (Gene Ontology, GO_0010611)
Link: http://amigo.geneontology.org/amigo/term/GO:0010611
Set type: biological process
Association: gene-biological process associations from curated gene annotations
Measurement: association by literature curation

Genes (26):
PARP1 IL6ST AGXT CAV3 ROCK1 ARRB2 ROCK2 ARRB1 BMP10 MLIP NR4A3 SLC9A1 LMCD1 HAND2 NOTCH1 GLRX3 P2RX4 EDN1 MEF2A MTPN IGF1 PRKCA PDE9A RGS2 SMAD4
CAMK2D
